striated muscle cell development
Bos taurus, Gene Ontology annotations

The process whose specific outcome is the progression of a striated muscle cell over time, from its formation to the mature structure. Striated muscle cells contain fibers that are divided by transverse bands into striations, and cardiac and skeletal muscle are types of striated muscle.

Identifier: GO:0055002
Parent terms: is a muscle cell development; part of striated muscle cell differentiation
Child terms with annotated genes: myotube cell development (12); myofibril assembly (35); cardiac muscle cell development (19)
Aspect: biological process
Evidence codes: IEA electronic annotation

Genes annotated directly (2):
- SDC1 (syndecan 1): involved in, IEA
- LMOD3 (leiomodin 3): involved in, IEA

Further genes annotated to more specific terms (56):
- A0A3Q1NI96
- ACTA1 (actin alpha 1, skeletal muscle)
- ACTA2 (actin alpha 2, smooth muscle)
- ACTN1 (actinin alpha 1)
- ACTN2 (actinin alpha 2)
- ADPRHL1 (ADP-ribosylhydrolase like 1)
- ALPK2 (alpha kinase 2)
- ALPK3 (alpha kinase 3)
- ASB2 (ankyrin repeat and SOCS box containing 2)
- BBS5 (Bardet-Biedl syndrome 5)
- BMP10 (bone morphogenetic protein 10)
- CAPN3 (calpain 3)
- CAV2 (caveolin 2)
- CFLAR (CASP8 and FADD like apoptosis regulator)
- CNTNAP1 (contactin associated protein 1)
- COL6A1 (collagen type VI alpha 1 chain)
- CSRP1 (cysteine and glycine rich protein 1)
- CSRP2 (cysteine and glycine rich protein 2)
- CSRP3 (cysteine and glycine rich protein 3)
- CXADR (CXADR Ig-like cell adhesion molecule)
- FLII (FLII actin remodeling protein)
- IGF1 (insulin like growth factor 1)
- KLHL40 (kelch like family member 40)
- KRT19 (keratin 19)
- KRT8 (keratin 8)
- LMOD2 (leiomodin 2)
- LOC515823 (keratin, type II cytoskeletal 8-like)
- LRRC10 (leucine rich repeat containing 10)
- MAML1 (mastermind like transcriptional coactivator 1)
- MYH11 (myosin heavy chain 11)
- MYOM1 (myomesin 1)
- MYOM2 (myomesin 2)
- MYOZ1 (myozenin 1)
- MYOZ2 (myozenin 2)
- MYPN (myopalladin)
- NEBL (nebulette)
- NEURL2 (neuralized E3 ubiquitin protein ligase 2)
- NKX2-6 (NK2 homeobox 6)
- PDGFRB (platelet derived growth factor receptor beta)
- PPP3CA (protein phosphatase 3 catalytic subunit alpha)
- PPP3CB (protein phosphatase 3 catalytic subunit beta)
- PRICKLE1 (prickle planar cell polarity protein 1)
- PROX1 (prospero homeobox 1)
- RYR1 (ryanodine receptor 1)
- SHOX2 (SHOX homeobox 2)
- SIX4 (SIX homeobox 4)
- TCAP (titin-cap)
- TMEM182 (transmembrane protein 182)
- TMOD1 (tropomodulin 1)
- TMOD2 (tropomodulin 2)
- TMOD3 (tropomodulin 3)
- TMOD4 (tropomodulin 4)
- TNNT1 (troponin T1, slow skeletal type)
- TNNT2 (troponin T2, cardiac type)
- TNNT3 (troponin T3, fast skeletal type)
- WDR1 (WD repeat domain 1)
